# FOXA2 (forkhead box A2)

Organism: Homo sapiens
Source: ChEA3 tissue library, innate immunity
Content: genes co-expressed with the factor in samples of this tissue

Co-expressed genes (300):
SLC22A8, TRIM77, KRTAP10-12, SPATA31B1P, RAB28P4, PRR21, BPIFB2, ATXN3, AC093166.3, RP11-536C10.21, RPS15AP34, HNRNPA1P31, RP11-326I11.1, MTCYBP7, HHLA1, RP11-341A22.1, TMCO5A, GSTA5, OR8U3, DEFB106B, PRR30, BCL9P1, OR10D5P, RP11-200A13.1, AADACL4,
SPAG11A, SPATA31A1, CIR1P1, MTND5P6, FRG2LP, RP11-983C2.1, OR51P1P, ADGRF2P, GABRP, MTND4P27, WASF1P1, USP17L6P, DNAJA1P1, MTCYBP29, CTD-2613O8.1, MTND6P7, MTND4P33, OPN5, TSPY10, MTND6P2, MTCO1P49, OR8B1P, OR5AZ1P, MTCYBP15, KLK5,
RP11-683L23.6, MUC3A, TBX5, AC009310.1, FAUP2, SCGB3A2, OR2F2, SLC6A5, VN1R68P, OR11H2, OR9L1P, IGHVIII-13-1, E2F4P1, AC007274.2, MTCO2P18, WIZP1, DGAT2L6, MTND5P17, HDGFL1, RP11-380D15.2, OR5AP1P, SPATA31D2P, OR7E163P, OR6N1, AC073072.6,
OR51A4, DEFB110, MTND1P27, MTCO2P25, AC073464.6, MTCO2P6, MTCYBP1, MTND2P18, GARIN6, MTND5P3, KRT127P, OR13D2P, NPAP1P6, RP11-89A16.1, OR8B4, CRYGN, OR7E85P, OR51A2, RP13-526J3.1, RP11-24P24.1, AP000435.3, MTCO1P7, OR2G6, AC097499.2, MTCO3P38,
ALG3P1, AC005794.1, OR1D2, CH17-248H7.3, OR52H1, MTCO1P45, MTCYBP5, TRAV9-1, GSTA11P, MTCO1P8, CYP2A13, OR6C64P, PRELID1P2, RNF138P2, CSN3, MTND4P22, OR10A4, SMR3A, OR51H2P, RP11-736K12.1, MTCO2P8, MTND4P1, AC092601.1, RPL5P21, AC004911.2,
RP11-15J23.1, OR51C4P, OR2M2, WFDC6, RP11-393N4.1, HSPE1P14, AC018880.1, RP11-154D9.1, KRTAP10-2, PEX12P1, AC144838.2, RP11-464I4.1, RP11-33E15.1, AC016991.1, LRRC52, RP11-155N3.4, OR4N5, OR2T27, PPP1R10P1, YRDCP3, TAS2R16, RP11-690C23.3, ZNF734P, LCE6A, KRTAP11-1,
RCC2P5, RPL31P60, OR10J7P, RP11-434C1.5, KRTAP10-3, ACTG1P13, RP11-74D3.2, CEACAMP9, BRWD1P2, RP13-278H16.2, NXPE4, RP11-305F5.2, PRSS45P, ENPP7P3, RP5-905H7.7, MTCO3P10, MTND5P27, DEFB121, OR51J1, CYP2A6, AC010967.1, RP11-336N8.2, OR9G2P, AMTN, OR2AP1,
RP11-288D15.1, RP11-136I13.2, POM121L2, CDK2AP2P2, GMNC, RP11-1003J3.1, MTND4P29, NKX6-3, RP11-5P18.11, RP11-536C10.3, FAM197Y4, SPATA31D5P, OR6C5P, RP11-696F10.1, OR52Z1, RP5-926E3.1, RP11-281H11.2, OR2G1P, RP11-338I24.1, MTCYBP16, TUBAP1, MTATP6P14, USH1C, AC018717.2, RP11-2G17.1,
PHB1P17, ZNF804B, CUX2P1, PCNPP2, CYP4F24P, MTCO2P7, RP11-375A20.1, DEFB128, OR52J3, RP4-666O22.3, RP11-140I16.2, MTND5P24, MTCO3P9, OR52E5, OR7E31P, OR2M4, CACNA1S, TRIM64FP, MRPL2P1, MTCYBP24, MTCO1P48, RP11-629O19.1, CTD-2089O24.2, OR2L8, RP11-454K7.2,
OR2F1, LELP1, RP11-382F24.1, C8A, KB-1433G4.1, OR10W1, CTC-490E21.13, RCBTB2P1, OR10C1, RP11-147B8.4, RP11-157F24.1, RP11-12D5.4, CCER1, RP11-960H2.2, CABS1, C4orf51, AC010154.2, RP1-43O17.1, AC007875.2, OR5BH1P, AC004866.3, MYCLP1, IGKV3OR22-2, AC009947.2, CYP4A26P,
USP9YP12, UGT1A5, OR7E5P, NOTCH2P1, LSM1P2, RP11-226P1.1, AC011998.4, MTND4P8, RP11-812E19.13, TENT5D, CSN2, KRT9, RP11-790I12.3, ROPN1, OR3A4P, RP11-282M16.1, OR11H3P, MTATP6P4, RPL18AP2, MTCO1P47, AC009237.6, GABRB2, RP11-656A10.1, RP11-113C12.4, HNRNPDLP2,
SHC4, KLK8, OR51F4P, BMS1P12, MTND5P30, AC005588.2, LRRK1, ZNF519P3, RP11-294C11.7, RP1-92C4.1, NENFP3, MUC16, CST2P1, AC007322.1, USP17L16P, GUCY2EP, MTCO3P31, RP11-956A19.1, ADGRG4, DUX4L52, MTND4P21, OR2AT4, MTND3P3, LL22NC03-102D1.16, RP11-463J7.1
